Cleft palate short stature vertebral anomalies
Homo sapiens, Enrichr library Rare Diseases AutoRIF ARCHS4 Predictions

Set type: genes associated with a disease
Resource: https://amp.pharm.mssm.edu/geneshot/

Genes (200):
ABL1, ACTN1, ACTN4, ADCY6, ADGRA2, AGT, AJUBA, AKT1, AKT1S1, ALB, ALDH4A1, AMBP, ANKRD52, AOX1, AP3D1, APOH, APP, ARFGAP1, ARHGAP35, ARHGEF17, ASGR2, ATN1, ATP2A2, ATRN, BAG6,
BCAR1, BCL9L, BLTP2, BOK, C1R, C1S, C3, C4A, C4B, C5, C8A, C8B, CALR, CARM1, CD151, CDC42BPB, CDC42EP1, CENPB, CEP170B, CERS2, CFB, CHPF, CKAP4, CLUH, CNOT12,
COL18A1, COL27A1, COL5A1, CPB2, CTNNA1, CTNND1, CUEDC1, DAB2IP, DAG1, EIF4G1, EPHB4, EPHX1, EPS8L2, ERF, ERGIC1, EXT1, F11, F2, FAM168B, FGA, FGB, FGFRL1, FGL1, FKBP10, FTCD,
GALNT2, GANAB, GCN1, GIPC1, GLUD1, GPC1, GPR107, GTF3C1, H6PD, HDGF, HDLBP, HEG1, HNRNPUL1, INF2, INPPL1, INTS1, IRS1, ITGB5, ITIH1, ITIH3, KANK2, KHSRP, KIF1C, KIRREL1, LAMB1,
LAMB2, LAMC1, LASP1, LMNA, LMNB2, LRP1, LRP5, LRRC59, LZTS2, MAP4, MAT1A, MBL2, MEGF8, MGAT4B, MLEC, MOGS, MPRIP, MRC2, MST1, MTSS2, MXRA8, MYO1B, MYO1C, MYOF, NACC1,
NCOR2, NDST1, NFE2L1, NIBAN2, NID1, NOMO1, NOMO2, NOP9, ORM2, OSMR, P4HB, PAH, PC, PLCG1, PLOD1, PLXNA1, PLXNB2, POFUT1, POFUT2, POR, PRKCSH, PROC, PRRC2A, PRRC2B, PTK7,
PTMS, PTPRK, PXDC1, RAB11FIP5, RAD23B, RHBDF1, RP11-958N24.1, RRBP1, RUSF1, SCAF1, SCARF2, SCRIB, SDF4, SEC16A, SEC61A1, SELENON, SERPINA5, SERPIND1, SERPINF2, SERPINH1, SH3BP4, SH3PXD2A, SHB, SHC1, SLC12A4,
SLC39A14, SLC39A7, SLC4A2, SMG5, SMTN, SNX33, SPTBN1, SUPT6H, SURF4, SYDE1, TAOK2, TBC1D9B, TEAD1, TF, TIMP2, TM9SF4, TMEM63B, TRAM2, TRIO, TSPAN9, TTYH3, VAV2, YAP1, ZC3H7B, ZNF664
